NADPH pyrophosphatase activity
Rattus norvegicus, Gene Ontology annotations

Catalysis of the reaction: NADPH + H2O = NMNH + ADP.

Identifier: GO:0010943
Parent terms: is a dinucleotide phosphatase activity
Aspect: molecular function
Evidence codes: ISO sequence orthology

Genes annotated directly (2):
- Nudt13 (nudix hydrolase 13): enables, ISO
- Nudt12 (nudix hydrolase 12): enables, ISO
